Organism: Gallus gallus
Source: Gene Ontology annotations
Aspect: cellular component
Evidence codes: IBA biological aspect of ancestor

Genes annotated directly (1):
- ORC3 (origin recognition complex subunit 3): part of, IBA

GO term: nuclear pre-replicative complex
A protein-DNA complex assembled at eukaryotic DNA replication origins during late mitosis and G1, allowing the origin to become competent, or 'licensed', for replication. The complex normally includes the origin recognition complex (ORC), Cdc6, Cdt1 and the MiniChromosome Maintenance (Mcm2-7) proteins.
Identifier: GO:0005656
Synonyms: eukaryotic pre-replicative complex
Parent terms: is a pre-replicative complex; is a nuclear protein-containing complex; part of nucleoplasm
